# Atrioventricular block

Organism: Homo sapiens
Source: Human Phenotype Ontology gene annotations

Delayed or lack of conduction of atrial depolarizations through the atrioventricular node to the ventricles.

Genes with this phenotype in their diseases (41):
- KCNH2 (potassium voltage-gated channel subfamily H member 2): Congenital short QT syndrome (ORPHA:51083, occasional)
- LAMP2 (lysosome associated membrane protein 2): Danon disease (OMIM:300257, 1/2)
- SCN5A (sodium voltage-gated channel alpha subunit 5): dilated cardiomyopathy 1E (OMIM:601154); sick sinus syndrome 1 (OMIM:608567)
- TTN (titin): dilated cardiomyopathy 1G (OMIM:604145); early-onset myopathy with fatal cardiomyopathy (OMIM:611705, 1/5)
- MYBPC3 (myosin binding protein C3): hypertrophic cardiomyopathy 4 (OMIM:115197)
- ACTN2 (actinin alpha 2): dilated cardiomyopathy 1AA (OMIM:612158, occasional)
- TTR (transthyretin): ATTRV30M amyloidosis (ORPHA:85447, frequent)
- DES (desmin): Desminopathy (ORPHA:98909, frequent)
- TBX5 (T-box transcription factor 5): Holt-Oram syndrome (ORPHA:392, frequent)
- TRDN (triadin): catecholaminergic polymorphic ventricular tachycardia 1 (OMIM:604772, 1/6)
- CASQ2 (calsequestrin 2): catecholaminergic polymorphic ventricular tachycardia 1 (OMIM:604772, 1/6)
- CAPNS1 (calpain small subunit 1): primary pulmonary hypertension 6 (OMIM:620777, 1/4)
- FHL1 (four and a half LIM domains 1): X-linked Emery-Dreifuss muscular dystrophy (ORPHA:98863, occasional)
- ACADVL (acyl-CoA dehydrogenase very long chain): Very long chain acyl-CoA dehydrogenase deficiency (ORPHA:26793, very rare)
- KCNJ2 (potassium inwardly rectifying channel subfamily J member 2): Congenital short QT syndrome (ORPHA:51083, occasional)
- GPX4 (glutathione peroxidase 4): Spondylometaphyseal dysplasia, Sedaghatian type (ORPHA:93317, very frequent)
- GLA (galactosidase alpha): Fabry disease (ORPHA:324, frequent)
- MMP2 (matrix metallopeptidase 2): Multicentric osteolysis-nodulosis-arthropathy spectrum (ORPHA:371428, occasional)
- CACNA1C (calcium voltage-gated channel subunit alpha1 C): Timothy syndrome (OMIM:601005, 16/17)
- CACNA2D1 (calcium voltage-gated channel auxiliary subunit alpha2delta 1): Congenital short QT syndrome (ORPHA:51083, occasional)
- FLNC (filamin C): hypertrophic cardiomyopathy 26 (OMIM:617047, 1/8)
- EMD (emerin): Emery-Dreifuss muscular dystrophy 1, X-linked (OMIM:310300); X-linked Emery-Dreifuss muscular dystrophy (ORPHA:98863, occasional)
- RYR2 (ryanodine receptor 2): catecholaminergic polymorphic ventricular tachycardia 1 (OMIM:604772, 1/6)
- SLC25A20 (solute carrier family 25 member 20): carnitine-acylcarnitine translocase deficiency (OMIM:212138)
- NKX2-5 (NK2 homeobox 5): atrial septal defect 7 (OMIM:108900, 24/24)
- TLL1 (tolloid like 1): Atrial septal defect, ostium primum type (ORPHA:99106, occasional)
- KCNJ5 (potassium inwardly rectifying channel subfamily J member 5): long QT syndrome 13 (OMIM:613485, 1/9)
- MMP14 (matrix metallopeptidase 14): Multicentric osteolysis-nodulosis-arthropathy spectrum (ORPHA:371428, occasional)
- SYNE1 (spectrin repeat containing nuclear envelope protein 1): Autosomal dominant Emery-Dreifuss muscular dystrophy (ORPHA:98853, occasional)
- KCNQ1 (potassium voltage-gated channel subfamily Q member 1): Congenital short QT syndrome (ORPHA:51083, occasional)
- SYNE2 (spectrin repeat containing nuclear envelope protein 2): Autosomal dominant Emery-Dreifuss muscular dystrophy (ORPHA:98853, occasional)
- AGXT (alanine--glyoxylate aminotransferase): primary hyperoxaluria type 1 (OMIM:259900)
- SLC4A3 (solute carrier family 4 member 3): Congenital short QT syndrome (ORPHA:51083, occasional)
- MT-CYB (mitochondrially encoded cytochrome b): Histiocytoid cardiomyopathy (ORPHA:137675, occasional)
- LMNA (lamin A/C): familial partial lipodystrophy, Dunnigan type (OMIM:151660, 2/118); Autosomal recessive Emery-Dreifuss muscular dystrophy (ORPHA:98855, frequent); Autosomal dominant Emery-Dreifuss muscular dystrophy (ORPHA:98853, occasional)
- TRPM4 (transient receptor potential cation channel subfamily M member 4): progressive familial heart block type IB (OMIM:604559)
- SCN4B (sodium voltage-gated channel beta subunit 4): long QT syndrome 10 (OMIM:611819)
- TMEM43 (transmembrane protein 43): Autosomal dominant Emery-Dreifuss muscular dystrophy (ORPHA:98853, occasional)
- PRKAG2 (protein kinase AMP-activated non-catalytic subunit gamma 2): hypertrophic cardiomyopathy 6 (OMIM:600858, 1/5)
- GNB2 (G protein subunit beta 2): sick sinus syndrome 4 (OMIM:619464, 9/11)
- TFR2 (transferrin receptor 2): TFR2-related hemochromatosis (ORPHA:225123, occasional)

Further genes annotated to more specific terms (56):
- ABCC9 (ATP binding cassette subfamily C member 9)
- ACTC1 (actin alpha cardiac muscle 1)
- AKAP9 (A-kinase anchoring protein 9)
- ALPK3 (alpha kinase 3)
- CACNA1D (calcium voltage-gated channel subunit alpha1 D)
- CACNA1S (calcium voltage-gated channel subunit alpha1 S)
- CACNB2 (calcium voltage-gated channel auxiliary subunit beta 2)
- CALM1 (calmodulin 1)
- CALM2 (calmodulin 2)
- CALM3 (calmodulin 3)
- CDC45 (cell division cycle 45)
- CITED2 (Cbp/p300 interacting transactivator with ED-rich tail 2)
- CTNNA3 (catenin alpha 3)
- DEF6 (DEF6 guanine nucleotide exchange factor)
- DMPK (DM1 protein kinase)
- DOHH (deoxyhypusine hydroxylase)
- DTNA (dystrobrevin alpha)
- GABRA3 (gamma-aminobutyric acid type A receptor subunit alpha3)
- GATA4 (GATA binding protein 4)
- GATA6 (GATA binding protein 6)
- GJA5 (gap junction protein alpha 5)
- GPD1L (glycerol-3-phosphate dehydrogenase 1 like)
- GRIN1 (glutamate ionotropic receptor NMDA type subunit 1)
- HCN4 (hyperpolarization activated cyclic nucleotide gated potassium channel 4)
- KCND3 (potassium voltage-gated channel subfamily D member 3)
- KCNE3 (potassium voltage-gated channel subfamily E regulatory subunit 3)
- KCNE5 (potassium voltage-gated channel subfamily E regulatory subunit 5)
- KCNJ18 (potassium inwardly rectifying channel subfamily J member 18)
- KCNJ8 (potassium inwardly rectifying channel subfamily J member 8)
- KCNK3 (potassium two pore domain channel subfamily K member 3)
- LARS2 (leucyl-tRNA synthetase 2, mitochondrial)
- MT-ATP8 (mitochondrially encoded ATP synthase 8)
- MT-TL1 (mitochondrially encoded tRNA leucine 1 (UUA/G))
- MYH6 (myosin heavy chain 6)
- MYL4 (myosin light chain 4)
- MYPN (myopalladin)
- NPPA (natriuretic peptide A)
- PKP2 (plakophilin 2)
- POPDC1 (popeye domain cAMP effector 1)
- POPDC2 (popeye domain cAMP effector 2)
- PRKG2 (protein kinase cGMP-dependent 2)
- PSEN1 (presenilin 1)
- PSEN2 (presenilin 2)
- PTPN11 (protein tyrosine phosphatase non-receptor type 11)
- RANGRF (RAN guanine nucleotide release factor)
- RRM2B (ribonucleotide reductase regulatory TP53 inducible subunit M2B)
- SCN10A (sodium voltage-gated channel alpha subunit 10)
- SCN1B (sodium voltage-gated channel beta subunit 1)
- SCN2B (sodium voltage-gated channel beta subunit 2)
- SCN3B (sodium voltage-gated channel beta subunit 3)
- SCNN1A (sodium channel epithelial 1 subunit alpha)
- SEMA3A (semaphorin 3A)
- SLMAP (sarcolemma associated protein)
- TBX20 (T-box transcription factor 20)
- VEZF1 (vascular endothelial zinc finger 1)
- WSB2 (WD repeat and SOCS box containing 2)

Identifier: HP:0001678
Synonyms: Interruption of electrical communication between upper and lower chambers of heart
Parent terms: is a Abnormal atrioventricular conduction; is a Heart block
Child terms with annotated genes: Third degree atrioventricular block (13); First degree atrioventricular block (45); Second degree atrioventricular block (19)
